CALU (Homo sapiens): relations recorded in curated interaction databases

CALU interacts with AARS1 (BioGRID) [PMID 22863883]; AARSD1 (BioGRID) [PMID 22863883]; ACTR2 (BioGRID) [PMID 22863883]; ACTR3 (BioGRID) [PMID 22863883]; AKAP1 (BioGRID) [PMID 34079125]; ANPEP (BioGRID) [PMID 34709727]; APCS (BioGRID/HPRD) [PMID 10631319]; APP (IntAct) [PMID 32814053]; ARAF (IntAct/BioGRID) [PMID 25852190, 29777862]; ARHGAP22 (IntAct/BioGRID) [PMID 32203420]; ARHGAP39 (BioGRID) [PMID 32203420]; ARHGEF15 (IntAct/BioGRID) [PMID 32203420]; ARPC1A (BioGRID) [PMID 22863883]; ARPC1B (BioGRID) [PMID 22863883]; ARPC2 (BioGRID) [PMID 22863883]; ARPC3 (BioGRID) [PMID 22863883]; ARPC4 (BioGRID) [PMID 22863883]; ARPC5L (BioGRID) [PMID 22863883]; ASPH (BioGRID) [PMID 34079125]; ASPM (IntAct/BioGRID) [PMID 26496610]; ATF2 (IntAct/BioGRID) [PMID 22304920]; ATG16L1 (BioGRID) [PMID 30196744]; AURKA (IntAct/BioGRID) [PMID 20360068]; AURKB (BioGRID) [PMID 31586073]; AXL (IntAct/BioGRID) [PMID 35384245].
CALU interacts with B2M (IntAct) [PMID 28169297]; BAG6 (IntAct/BioGRID) [PMID 26496610]; BAP1 (BioGRID) [PMID 35446349]; BCAP31 (BioGRID) [PMID 34079125]; BCAR1 (IntAct) [PMID 28007913]; BCL2L14 (IntAct/BioGRID) [PMID 30833792]; BET1 (IntAct/BioGRID) [PMID 29568061]; BIRC3 (BioGRID) [PMID 30948266]; BMI1 (IntAct) [PMID 34316702]; BPTF (BioGRID) [PMID 35831314]; BRD1 (BioGRID) [PMID 31753913]; BRD3 (BioGRID) [PMID 31753913]; BRD4 (BioGRID) [PMID 30554943]; BRI3BP (BioGRID) [PMID 34079125]; BSG (BioGRID) [PMID 34709727]; BTF3 (BioGRID) [PMID 33644029]; BTRC (BioGRID) [PMID 36199071]; CALR (BioGRID) [PMID 26344197, 34079125]; CALR3 (BioGRID) [PMID 31056421, 34079125]; CANX (BioGRID) [PMID 34079125]; CAVIN3 (BioGRID) [PMID 22939629]; CCDC47 (BioGRID) [PMID 34079125]; CDC25B (BioGRID) [PMID 27432908]; CEP250 (BioGRID) [PMID 23443559]; CEP76 (BioGRID) [PMID 23443559].
CALU interacts with CFTR (IntAct/BioGRID) [PMID 17110338, 22768251, 26618866, 29924966, 36012204]; CHID1 (BioGRID) [PMID 34079125]; CHMP4C (BioGRID) [PMID 31586073]; CHST8 (BioGRID) [PMID 33961781]; CIT (BioGRID) [PMID 31586073]; CKAP4 (BioGRID) [PMID 34079125]; CLCC1 (BioGRID) [PMID 34079125]; CLEC4D (BioGRID) [PMID 34709727]; CLEC4E (BioGRID) [PMID 34709727]; CLGN (BioGRID) [PMID 26344197]; CLN3 (BioGRID) [PMID 23464991]; CLN5 (BioGRID) [PMID 23464991]; CLPTM1L (BioGRID) [PMID 34079125]; CLUAP1 (BioGRID) [PMID 29615496]; CNPY2 (BioGRID) [PMID 34079125]; CNPY3 (BioGRID) [PMID 34079125]; CNTROB (IntAct/BioGRID) [PMID 26496610]; COL1A1 (IntAct) [PMID 26848503]; COLGALT1 (BioGRID) [PMID 34079125]; COQ8A (IntAct/BioGRID) [PMID 32707033]; COX14 (IntAct/BioGRID) [PMID 29568061]; COX4I1 (IntAct/BioGRID) [PMID 29568061]; CSNK2A1 (IntAct/BioGRID) [PMID 22113938]; CTNNAL1 (IntAct/BioGRID) [PMID 21988832]; CTSB (BioGRID) [PMID 34709727].
CALU interacts with CTSL (BioGRID) [PMID 34709727]; CTSS (BioGRID) [PMID 34709727]; CUL3 (BioGRID) [PMID 35563538]; CYP3A5 (IntAct/BioGRID) [PMID 30021884]; DBN1 (BioGRID) [PMID 22939629]; DDOST (BioGRID) [PMID 34079125]; DIAPH1 (IntAct/BioGRID) [PMID 30021884]; DNAJA4 (IntAct) [PMID 25036637]; DNAJB11 (BioGRID) [PMID 33957083, 34079125]; DNAJB12 (BioGRID) [PMID 33957083]; DNAJB9 (BioGRID) [PMID 33957083]; DNAJC10 (BioGRID) [PMID 33957083, 34079125]; DNAJC3 (BioGRID) [PMID 33957083, 34079125]; DNAJC30 (BioGRID) [PMID 33957083]; DOT1L (BioGRID) [PMID 35850772]; DPP4 (BioGRID) [PMID 34709727]; DPP8 (BioGRID) [PMID 22863883]; DUS3L (BioGRID) [PMID 22863883]; E2F1 (BIND) [PMID 12808131]; EEF2K (BioGRID) [PMID 22863883]; EGFR (BioGRID) [PMID 22939629]; EGLN3 (BioGRID) [PMID 26972000]; EIF2D (BioGRID) [PMID 26344197]; EMC1 (BioGRID) [PMID 22939629, 34079125]; EMID1 (BioGRID) [PMID 33961781].
CALU interacts with EP300 (BioGRID) [PMID 33742100]; EPHA10 (IntAct/BioGRID) [PMID 35384245]; ERO1A (BioGRID) [PMID 34079125]; ERO1B (BioGRID) [PMID 34079125]; ERP29 (BioGRID) [PMID 34079125]; ESR2 (BioGRID) [PMID 29509190]; EZH2 (BioGRID) [PMID 36517590]; FAF2 (BioGRID) [PMID 22939629]; FAM20C (IntAct/BioGRID) [PMID 26091039, 32149426]; FBXO6 (BioGRID) [PMID 22268729]; FBXW7 (BioGRID) [PMID 33658012]; FGFR4 (IntAct/BioGRID) [PMID 35384245]; FKBP10 (BioGRID) [PMID 34079125]; FKBP5 (IntAct) [PMID 25036637]; FNDC3A (BioGRID) [PMID 32963011]; GAA (BioGRID) [PMID 22939629]; GANAB (BioGRID) [PMID 34079125]; GOLT1B (IntAct/BioGRID) [PMID 26496610]; GTSE1 (IntAct/BioGRID) [PMID 26496610]; H1-10 (BioGRID) [PMID 35831314]; HADHB (BioGRID) [PMID 31536960]; HARS1 (BioGRID) [PMID 22863883]; HDAC11 (IntAct/BioGRID) [PMID 23752268]; HIC2 (IntAct/BioGRID) [PMID 28514442, 33961781]; HMGB1 (BioGRID) [PMID 32203420].
CALU interacts with HSD17B10 (BioGRID) [PMID 26344197]; HSF1 (BioGRID) [PMID 22863883]; HSP90B1 (BioGRID) [PMID 26344197, 34079125]; HSPA13 (BioGRID) [PMID 33957083]; HSPA4L (BioGRID) [PMID 26344197]; HSPA5 (IntAct/BioGRID) [PMID 24189400, 33957083, 34079125]; HSPA8 (BioGRID) [PMID 32687490]; HYOU1 (BioGRID) [PMID 34079125]; IARS2 (BioGRID) [PMID 22939629]; IFITM1 (BioGRID) [PMID 34709727]; IFITM3 (BioGRID) [PMID 34709727]; IGF1R (IntAct/BioGRID) [PMID 35384245]; IGF2 (BioGRID) [PMID 33961781]; IGFL3 (BioGRID) [PMID 33961781]; IKBIP (BioGRID) [PMID 34079125]; ILK (IntAct/BioGRID) [PMID 25852190]; IMMP1L (IntAct/BioGRID) [PMID 31617661]; IMMP2L (IntAct/BioGRID) [PMID 31617661]; INTS12 (IntAct/BioGRID) [PMID 30021884]; IPO11 (BioGRID) [PMID 22863883]; IQCB1 (IntAct/BioGRID) [PMID 21565611]; IRAK1 (IntAct/BioGRID) [PMID 25852190]; IRS4 (IntAct/BioGRID) [PMID 25036637]; ITFG1 (BioGRID) [PMID 25437307]; ITGB1 (BioGRID) [PMID 34079125].
CALU interacts with KIF23 (BioGRID) [PMID 31586073]; KIF4B (BioGRID) [PMID 34079125]; KIFBP (BioGRID) [PMID 22863883]; KLF8 (IntAct/BioGRID) [PMID 35140242]; LAMB1 (BioGRID) [PMID 34079125]; LAMC1 (BioGRID) [PMID 34079125]; LHPP (BioGRID) [PMID 33948363]; LIMK2 (IntAct/BioGRID) [PMID 25852190]; LMAN1 (BioGRID) [PMID 34079125]; LRPAP1 (BioGRID) [PMID 34079125]; LRRC59 (BioGRID) [PMID 34079125]; MAGT1 (BioGRID) [PMID 34079125]; MAP1LC3A (IntAct) [PMID 20562859]; MAP2K7 (IntAct/BioGRID) [PMID 32707033]; MAPT (IntAct) [PMID 35063084]; MAST3 (IntAct/BioGRID) [PMID 25852190]; MCM2 (BioGRID) [PMID 25963833]; MECOM (BioGRID) [PMID 30462309]; MESD (BioGRID) [PMID 34079125]; MET (IntAct/BioGRID) [PMID 35384245]; MFHAS1 (IntAct/BioGRID) [PMID 29513927]; MIA3 (BioGRID) [PMID 34079125]; MLEC (BioGRID) [PMID 34079125]; MLF1 (IntAct) [PMID 25036637]; MLF2 (IntAct) [PMID 25036637].
CALU interacts with MRPL58 (BioGRID) [PMID 22939629]; MRPS7 (IntAct/BioGRID) [PMID 28514442, 33961781]; MSN (BioGRID) [PMID 26344197]; MTM1 (BioGRID) [PMID 27432908]; MTR (BioGRID) [PMID 22863883]; MYC (BioGRID) [PMID 35013218, 36424410]; MYCN (BioGRID) [PMID 35013218]; MYO10 (BioGRID) [PMID 36861887]; MYO3B (IntAct/BioGRID) [PMID 32707033]; NACA2 (BioGRID) [PMID 26344197]; NCLN (BioGRID) [PMID 34079125]; NEK4 (IntAct/BioGRID) [PMID 25798074]; NENF (BioGRID) [PMID 34079125]; NIF3L1 (BioGRID) [PMID 22863883]; NME2 (BioGRID) [PMID 31980649]; NOP56 (BioGRID) [PMID 34079125]; NOS2 (BioGRID) [PMID 23438482]; NPM1 (BioGRID) [PMID 23402259]; NR3C1 (BioGRID) [PMID 31182584]; NSUN2 (BioGRID) [PMID 22863883]; NTRK1 (BioGRID) [PMID 25921289]; NUCB1 (BioGRID) [PMID 34079125]; NUCB2 (BioGRID) [PMID 26344197, 34079125]; NUP210 (BioGRID) [PMID 34079125]; OBSL1 (BioGRID) [PMID 26186194].
CALU interacts with OSGEP (BioGRID) [PMID 22863883]; OTUB1 (IntAct) [PMID 26752685]; OTULIN (BioGRID) [PMID 37589075]; P2RY6 (IntAct/BioGRID) [PMID 30833792]; P3H1 (BioGRID) [PMID 34079125]; P4HA1 (BioGRID) [PMID 34079125]; P4HB (BioGRID) [PMID 22863883, 26344197, 34079125]; PCNA (IntAct/BioGRID) [PMID 22863883, 26030842]; PDIA3 (BioGRID) [PMID 34079125]; PDIA4 (BioGRID) [PMID 34079125]; PDIA6 (BioGRID) [PMID 34079125]; PDLIM5 (BioGRID) [PMID 22863883]; PLIN3 (BioGRID) [PMID 22863883]; PLOD1 (BioGRID) [PMID 34079125]; PLOD2 (BioGRID) [PMID 34079125]; PLOD3 (BioGRID) [PMID 34079125]; POGLUT2 (BioGRID) [PMID 34079125]; POGLUT3 (BioGRID) [PMID 34079125]; PPEF1 (IntAct/BioGRID) [PMID 28330616]; PPIB (BioGRID) [PMID 34079125]; PPT2 (BioGRID) [PMID 22939629]; PRKACA (BioGRID) [PMID 22863883]; PRKAR1B (BioGRID) [PMID 22863883]; PRKCSH (BioGRID) [PMID 34079125]; PRKCZ (IntAct/BioGRID) [PMID 31980649, 32707033].
CALU interacts with PRKN (BioGRID) [PMID 24244333, 35509820]; PRMT5 (IntAct/BioGRID) [PMID 23455924]; PRPH (BioGRID) [PMID 22939629]; PTBP3 (BioGRID) [PMID 22939629]; PTGES3 (BioGRID) [PMID 26344197]; PTGES3L-AARSD1 (BioGRID) [PMID 22863883]; PTPN2 (IntAct/BioGRID) [PMID 27880917]; PTPN22 (BioGRID) [PMID 27432908]; PTPRN (IntAct/BioGRID) [PMID 27880917]; PXMP2 (BioGRID) [PMID 34079125]; QSOX2 (BioGRID) [PMID 34079125]; RAB11A (IntAct/BioGRID) [PMID 29568061]; RAB9A (IntAct/BioGRID) [PMID 29568061]; RAD18 (BioGRID) [PMID 27377895]; RAF1 (IntAct/BioGRID) [PMID 25852190, 26496610, 31980649]; RANGAP1 (BioGRID) [PMID 22863883]; RARA (BioGRID) [PMID 23402259]; RBM39 (BioGRID) [PMID 28302793]; RBX1 (BioGRID) [PMID 30349055]; RCHY1 (BioGRID) [PMID 34091597]; RCN1 (BioGRID) [PMID 34079125]; RCN2 (BioGRID) [PMID 34079125]; RDX (BioGRID) [PMID 26344197]; RIGI (BioGRID) [PMID 32513696]; RNASEL (IntAct/BioGRID) [PMID 32707033].
CALU interacts with RNF31 (BioGRID) [PMID 27545878]; RPA2 (BioGRID) [PMID 22863883]; RPL21 (BioGRID) [PMID 22939629]; RPL32 (BioGRID) [PMID 22939629]; RPN1 (BioGRID) [PMID 34079125]; RPP30 (BioGRID) [PMID 35831314]; RPRD1B (BioGRID) [PMID 22863883]; RYBP (IntAct) [PMID 34316702]; SAE1 (BioGRID) [PMID 22863883]; SAR1B (BioGRID) [PMID 35271311]; SARS2 (BioGRID) [PMID 22939629]; SDF2L1 (BioGRID) [PMID 34079125]; SDF4 (BioGRID) [PMID 34079125]; SEC61B (BioGRID) [PMID 34079125]; SEC63 (BioGRID) [PMID 34079125]; SEL1L (BioGRID) [PMID 34079125]; SFXN1 (IntAct/BioGRID) [PMID 29568061]; SH3GL1 (BioGRID) [PMID 22863883]; SH3GLB1 (BioGRID) [PMID 22863883]; SH3GLB2 (BioGRID) [PMID 22863883]; SMARCA2 (BioGRID) [PMID 31753913]; SMARCB1 (IntAct) [PMID 30108113]; SNCA (IntAct/BioGRID) [PMID 31980649]; SNRNP70 (BioGRID) [PMID 29802200]; SNX27 (BioGRID) [PMID 34315543].
CALU interacts with SP1 (IntAct/BioGRID) [PMID 35140242]; SPRTN (BioGRID) [PMID 33567341]; SSH3 (BioGRID) [PMID 27432908]; STK33 (IntAct/BioGRID) [PMID 30021884]; STK38L (IntAct) [PMID 30108113]; STT3B (BioGRID) [PMID 34079125]; SUCO (IntAct/BioGRID) [PMID 26496610]; SUMF2 (BioGRID) [PMID 34079125]; SYNE3 (BioGRID) [PMID 34079125]; TAF1 (BIND) [PMID 12808131]; TAF7 (BioGRID) [PMID 35831314]; TCTN1 (IntAct/BioGRID) [PMID 26638075]; TCTN3 (IntAct/BioGRID) [PMID 26638075]; TES (BioGRID) [PMID 28378594]; TFRC (BioGRID) [PMID 34709727]; TGOLN2 (IntAct/BioGRID) [PMID 29568061, 35696571]; THG1L (BioGRID) [PMID 22863883]; TKT (BioGRID) [PMID 26344197]; TMED10 (BioGRID) [PMID 34079125]; TMED2 (BioGRID) [PMID 34079125, 35271311]; TMEM106B (BioGRID) [PMID 33545068]; TMEM165 (BioGRID) [PMID 22939629]; TMEM256 (BioGRID) [PMID 22939629]; TMEM52 (IntAct/BioGRID) [PMID 30021884]; TMPRSS11B (BioGRID) [PMID 34709727].
CALU interacts with TMPRSS2 (BioGRID) [PMID 34709727]; TMTC3 (BioGRID) [PMID 34079125]; TMX1 (BioGRID) [PMID 34079125]; TOMM40 (BioGRID) [PMID 31536960]; TOR1AIP1 (BioGRID) [PMID 34079125]; TP53RK (BioGRID) [PMID 22863883]; TPD52 (BioGRID) [PMID 26344197]; TPD52L2 (BioGRID) [PMID 22863883]; TPRKB (BioGRID) [PMID 22863883]; TRIM31 (BioGRID) [PMID 34650049]; TRIM33 (BioGRID) [PMID 31753913]; TRIM67 (BioGRID) [PMID 36215168]; TRMT10A (BioGRID) [PMID 22863883]; TTN (IntAct/BioGRID) [PMID 30021884]; TUBA1A (IntAct/BioGRID) [PMID 29568061]; TXNDC5 (BioGRID) [PMID 34079125]; UBA2 (BioGRID) [PMID 22863883]; UBE2I (BioGRID) [PMID 15561718]; UBQLN1 (IntAct/BioGRID) [PMID 25416956]; UBQLN2 (BioGRID) [PMID 22863883]; UGGT1 (BioGRID) [PMID 34079125]; UGGT2 (BioGRID) [PMID 34079125]; UMPS (IntAct/BioGRID) [PMID 21988832]; VAPA (BioGRID) [PMID 34079125]; VCP (BioGRID) [PMID 26344197].
CALU interacts with VDAC2 (BioGRID) [PMID 31536960]; VDAC3 (BioGRID) [PMID 31536960]; VIRMA (BioGRID) [PMID 29507755]; WARS1 (BioGRID) [PMID 22863883]; WDR70 (BioGRID) [PMID 35831314]; WIZ (BioGRID) [PMID 35831314]; XRCC3 (IntAct/BioGRID) [PMID 26496610]; YWHAQ (IntAct/BioGRID) [PMID 36931259]; ZNF217 (BioGRID) [PMID 27684187]; ZNF462 (IntAct/BioGRID) [PMID 27705803]; ZPBP (IntAct/BioGRID) [PMID 21988832]; ZRANB1 (BioGRID) [PMID 35944360].